Organism: Rattus norvegicus
Source: Alliance of Genome Resources disease annotations
Evidence codes: IEA electronic annotation

Associated genes (1):
- Foxe1 (forkhead box E1): implicated via orthology, IEA based on FOXE1 (Hsa), Foxe1 (Mmu)

Disease: Bamforth-Lazarus syndrome
A hypothyroidism that is characterized by thyroid dysgenesis, cleft palate, spiky hair and bifid epiglottis, has material basis in homozygous mutation in the FKHL15 gene on chromosome 9q22.
Identifier: DOID:0050655
Synonyms: athyroidal hypothyroidism with spiky hair and cleft palate; Bamforth syndrome; BAMLAZ; Hypothyroidism cleft palate; hypothyroidism, thyroidal or athyroidal, with spiky hair and cleft palate; thyroidal hypothyroidism with spiky hair and cleft palate
Parent terms: is a hypothyroidism; is a hair disease; is a cleft palate; is a Multiple Abnormalities
